ankle
Mus musculus, Alliance of Genome Resources curated wild-type expression

Identifier: EMAPA:32783
Parent terms: part of hindlimb
Child terms with annotated genes: ankle joint (5)
Aspect: anatomical structure

Genes expressed here (6):
- Pax1 (paired box 1): (TS22, RNA in situ) PMID:7607069
- Hoxd11 (homeobox D11): (TS27, RNA in situ) PMID:34010606; (TS23, RNA in situ) PMID:34010606
- Hoxa11 (homeobox A11): (TS28, knock-in reporter) PMID:34010606; (TS27, RNA in situ) PMID:34010606; 5 more
- Gli1 (GLI-Kruppel family member GLI1): (TS28, RNA in situ) PMID:9486541
- Cdh5 (cadherin 5): (TS23, RNA in situ) PMID:30225906
- Hoxc11 (homeobox C11): (TS27, RNA in situ) PMID:34010606; (TS23, RNA in situ) PMID:34010606

Further genes annotated to more specific terms (4):
Hoxd10, Hoxd12, Hoxd13, Hoxd9
